Organism: Homo sapiens
Source: GenCC gene-disease validity submissions

Genes (1):
- DCC (DCC netrin 1 receptor): definitive (autosomal dominant, ClinGen) PMID:8861902 PMID:9126737

Disease: mirror movements 1 and/or agenesis of the corpus callosum
Identifier: MONDO:0100515
